# PMC3401231-pone.0041003.s006.xls-293T Flag-Tax-1 down-Gene Symbol

Organism: Homo sapiens
Source: Enrichr library Rummagene signatures
Set type: gene sets mined from supplementary tables of open-access papers
Resource: https://rummagene.com/

Labelled down (66):
COL14A1 RET LAMA4 DLX1 ITPRID2 H2AC4 DACH1 EPHA7 TMEM100 SHISA3 ZNF503 STC1 ADAMTS6 ST6GALNAC5 MN1 HOXA10 RIMKLB ZIC2 FOXC1 HOXD13 VAMP4 ID2 TEAD2 ANXA1 ZNF467
FLRT3 HOXA5 SLC8A1 FZD8 REXO2 HSD17B14 CORO6 EPHA4 CT55 PCDH18 MATK TGIF1 CSPG5 TXNIP SLIT2 GAS1 GDF11 KRTAP19-3 NREP SLC10A3 MAF MLLT3 HOXA6 SEMA3C ZNF703
DLX2 SOX4 ADRB1 SESN3 ARRDC3 TSHZ1 PBX1 FAT4 SNCA SAMD11 GPC3 H2AC8 ANGPT1 IGFBP5 METRN MID1

Study: PMC3401231
